Factor: EBF1 (EBF transcription factor 1) (part 1 of 5)
Species: Homo sapiens
Database: GTRD 20.06
Method: at least one ChIP-seq meta-cluster of the factor in the promoter, -1000 to +100 bp from the transcription start site

Bound genes (15234):
5S_rRNA A1BG A1BG-AS1 A2M A2M-AS1 A4GALT AAAS AACS AAGAB AAK1 AAMDC AAMP AANAT AAR2 AARS1 AARS2 AARSD1 AATBC ABALON ABAT ABCA11P ABCA17P ABCA3 ABCA6 ABCA7
ABCA9 ABCB10 ABCB4 ABCB6 ABCB8 ABCB9 ABCC10 ABCC12 ABCC3 ABCC5 ABCD1 ABCD3 ABCD4 ABCE1 ABCF1 ABCF3 ABCG1 ABCG2 ABCG4 ABHD1 ABHD10 ABHD11 ABHD12 ABHD12B ABHD13
ABHD14A-ACY1 ABHD14B ABHD15 ABHD17B ABHD17C ABHD18 ABHD2 ABHD3 ABHD4 ABHD5 ABHD6 ABHD8 ABI1 ABI2 ABI3 ABITRAM ABL1 ABL2 ABLIM1 ABLIM3 ABO ABR ABRACL ABRAXAS1 ABRAXAS2
ABT1 ABTB1 ABTB2 AC002091.1 AC002310.4 AC002456.1 AC002480.1 AC003009.1 AC003035.2 AC003043.1 AC003092.1 AC003685.1 AC003991.1 AC004148.1 AC004233.1 AC004233.2 AC004449.1 AC004471.1 AC004528.1 AC004584.3 AC004672.2 AC004771.3 AC004771.4 AC004803.1 AC004817.1
AC004837.2 AC004839.2 AC004854.2 AC004895.1 AC004908.2 AC004917.1 AC005005.3 AC005224.1 AC005225.2 AC005229.4 AC005256.1 AC005332.1 AC005342.1 AC005381.1 AC005394.1 AC005486.1 AC005537.1 AC005540.1 AC005606.2 AC005614.1 AC005696.1 AC005740.4 AC005757.1 AC005785.1 AC005786.2
AC005841.1 AC005863.1 AC005906.2 AC005920.3 AC006058.3 AC006063.1 AC006111.1 AC006116.5 AC006441.3 AC006449.1 AC006449.2 AC006449.6 AC006450.1 AC006460.1 AC006483.2 AC006487.2 AC006504.7 AC006538.3 AC006581.1 AC007029.1 AC007036.1 AC007100.1 AC007250.1 AC007314.1 AC007375.3
AC007405.3 AC007495.1 AC007497.1 AC007556.1 AC007610.2 AC007639.1 AC007656.2 AC007663.3 AC007663.4 AC007731.3 AC007795.1 AC007834.1 AC007879.4 AC007881.2 AC007881.3 AC007923.4 AC007950.1 AC007950.2 AC007991.2 AC008080.3 AC008280.3 AC008403.3 AC008438.2 AC008494.3 AC008507.2
AC008522.1 AC008555.3 AC008572.1 AC008608.2 AC008622.2 AC008641.1 AC008652.1 AC008659.1 AC008667.1 AC008686.1 AC008734.2 AC008735.2 AC008737.3 AC008738.1 AC008750.5 AC008760.2 AC008763.1 AC008764.6 AC008764.7 AC008840.1 AC008875.1 AC008897.2 AC009061.1 AC009086.2 AC009088.2
AC009093.2 AC009097.4 AC009107.1 AC009118.2 AC009126.1 AC009127.1 AC009133.2 AC009133.4 AC009163.1 AC009163.7 AC009292.2 AC009309.1 AC009464.1 AC009486.1 AC009495.3 AC009509.2 AC009522.1 AC009542.1 AC009560.1 AC009570.1 AC009630.2 AC009630.3 AC009720.1 AC009779.5 AC009961.1
AC010105.1 AC010132.1 AC010198.1 AC010271.2 AC010273.2 AC010273.3 AC010319.3 AC010325.2 AC010333.3 AC010336.1 AC010336.3 AC010422.2 AC010451.2 AC010487.3 AC010504.1 AC010542.2 AC010542.4 AC010719.1 AC010761.2 AC010761.5 AC010761.6 AC010768.2 AC010907.2 AC010913.1 AC010973.2
AC010980.1 AC011333.1 AC011445.2 AC011450.1 AC011455.1 AC011462.3 AC011466.1 AC011468.5 AC011484.1 AC011498.1 AC011498.3 AC011498.6 AC011511.3 AC011731.1 AC011747.2 AC011773.1 AC011840.3 AC011995.1 AC012073.1 AC012307.1 AC012313.7 AC012313.9 AC012366.1 AC012370.1 AC012507.3
AC012508.2 AC012511.1 AC012676.1 AC013436.1 AC013565.3 AC013726.1 AC013731.1 AC013762.1 AC015660.3 AC015712.4 AC015795.1 AC015802.4 AC015813.1 AC015813.4 AC015849.2 AC015853.1 AC015871.4 AC015911.2 AC015912.3 AC016027.1 AC016168.1 AC016257.1 AC016405.2 AC016526.2 AC016526.4
AC016773.1 AC016813.1 AC016831.1 AC016876.3 AC017100.1 AC017104.1 AC018450.1 AC018521.7 AC018552.3 AC018607.1 AC018653.1 AC018653.3 AC018761.2 AC018761.3 AC018766.1 AC019118.2 AC019254.1 AC020659.2 AC020905.1 AC020910.5 AC020922.4 AC020978.5 AC021016.3 AC021087.4 AC021188.1
AC021534.1 AC021678.2 AC022007.1 AC022079.1 AC022098.2 AC022113.1 AC022146.2 AC022182.1 AC022201.2 AC022364.1 AC022509.3 AC022509.4 AC022726.1 AC022726.2 AC022784.3 AC022784.6 AC022874.1 AC023051.1 AC023389.1 AC023403.1 AC023794.6 AC023825.2 AC023906.3 AC024267.3 AC024267.6
AC024575.1 AC024909.1 AC025031.4 AC025257.1 AC025262.1 AC025370.1 AC025437.1 AC025437.3 AC025754.1 AC026202.2 AC026202.3 AC026347.1 AC026355.3 AC026458.2 AC026471.1 AC026583.1 AC026691.1 AC026726.1 AC026787.1 AC026803.2 AC027243.1 AC027243.2 AC027307.1 AC027644.3 AC027682.3
AC027682.6 AC027801.3 AC034102.3 AC034102.6 AC034198.2 AC034232.2 AC040934.1 AC044839.2 AC048341.2 AC051619.4 AC051619.6 AC051649.1 AC053503.5 AC055811.1 AC055811.3 AC064836.3 AC064853.1 AC067750.1 AC067930.1 AC067930.3 AC067960.1 AC067969.2 AC068025.1 AC068189.1 AC068196.1
AC068205.2 AC068234.3 AC068295.1 AC068724.1 AC068790.4 AC068790.6 AC068831.6 AC068898.1 AC068898.2 AC069148.1 AC069185.1 AC069213.1 AC069503.1 AC073046.1 AC073176.1 AC073263.1 AC073263.2 AC073314.1 AC073487.1 AC073508.3 AC073578.2 AC073657.1 AC073862.1 AC073957.1 AC073957.2
AC074032.1 AC074044.1 AC074050.2 AC074212.1 AC074257.1 AC074327.1 AC078802.1 AC078846.1 AC078880.1 AC078909.1 AC079171.1 AC079174.1 AC079305.1 AC079305.3 AC079336.1 AC079447.1 AC079610.1 AC079790.1 AC079834.2 AC079949.1 AC079949.2 AC083841.2 AC083843.2 AC083880.1 AC084018.2
AC084024.3 AC084030.1 AC084082.1 AC084125.3 AC084291.1 AC084781.1 AC084809.1 AC087164.1 AC087239.1 AC087257.1 AC087276.2 AC087280.2 AC087289.2 AC087289.5 AC087392.5 AC087393.2 AC087481.3 AC087500.2 AC087521.3 AC087741.1 AC090115.1 AC090164.2 AC090164.3 AC090241.3 AC090340.1
AC090360.1 AC090527.3 AC090559.2 AC090587.2 AC090607.5 AC090617.1 AC090739.1 AC090957.1 AC090970.2 AC091045.1 AC091132.2 AC091153.4 AC091212.1 AC091271.1 AC091544.2 AC091544.7 AC091564.6 AC092068.1 AC092068.2 AC092069.1 AC092117.1 AC092119.2 AC092119.3 AC092120.1 AC092143.2
AC092155.1 AC092265.1 AC092279.1 AC092295.1 AC092468.1 AC092652.2 AC092720.1 AC092747.1 AC092807.3 AC092944.1 AC093010.2 AC093010.3 AC093152.1 AC093249.2 AC093297.1 AC093484.2 AC093503.2 AC093512.1 AC093585.1 AC093799.1 AC093865.1 AC093904.1 AC093915.1 AC093916.1 AC095057.2
AC096536.2 AC096649.1 AC096711.2 AC096920.1 AC096921.2 AC097358.2 AC097639.1 AC097713.1 AC097724.1 AC098850.2 AC098934.4 AC099329.1 AC099343.2 AC099508.1 AC099524.1 AC099541.1 AC099552.3 AC099681.3 AC099684.3 AC100778.3 AC100791.2 AC100791.3 AC100793.2 AC100830.2 AC100835.1
AC103703.1 AC103724.3 AC103876.1 AC103952.1 AC104123.1 AC104187.1 AC104411.1 AC104461.1 AC104463.1 AC104662.2 AC104667.1 AC104695.4 AC104758.4 AC104777.2 AC104793.1 AC104794.2 AC105020.1 AC105105.1 AC105227.1 AC105935.1 AC106028.2 AC106739.1 AC107074.1 AC107884.2 AC108002.1
AC108058.1 AC108134.3 AC108136.1 AC108463.2 AC108673.2 AC108693.2 AC108752.1 AC109347.2 AC109464.1 AC110769.1 AC110769.2 AC111170.1 AC112219.2 AC112220.2 AC112236.2 AC112693.3 AC112721.2 AC112907.3 AC113192.3 AC113615.1 AC114271.1 AC114489.1 AC114730.1 AC114803.1 AC114956.1
AC114956.3 AC116158.2 AC116351.2 AC116366.1 AC117383.1 AC117386.2 AC117394.2 AC117473.1 AC117498.1 AC118553.1 AC119396.1 AC120024.1 AC120114.2 AC121338.2 AC121757.1 AC121761.2 AC122688.2 AC123595.2 AC123912.2 AC125257.2 AC126696.1 AC126763.1 AC127002.2 AC127024.2 AC127024.3
AC127459.1 AC128687.2 AC128709.1 AC128709.3 AC131235.3 AC131956.2 AC131971.1 AC132872.1 AC132872.2 AC132872.3 AC133065.1 AC133550.3 AC133552.5 AC133961.1 AC134043.2 AC134312.6 AC135012.1 AC135048.3 AC135178.4 AC135371.1 AC135457.1 AC135782.2 AC135782.3 AC135803.1 AC136475.5
AC136475.7 AC137590.1 AC137590.2 AC137630.3 AC137834.2 AC137936.1 AC138028.3 AC138028.6 AC138123.1 AC138207.4 AC138466.1 AC139100.2 AC139149.1 AC139887.1 AC140118.1 AC140658.2 AC142472.1 AC144450.1 AC145124.1 AC145207.1 AC145207.2 AC145207.7 AC145285.2 AC145285.3 AC145285.6
AC211433.2 AC211476.2 AC233280.1 AC233992.3 AC242426.2 AC242426.3 AC243547.2 AC243585.2 AC243960.3 AC243965.2 AC244197.2 AC245014.3 AC245140.2 AC245884.1 AC254629.1 AC254633.1 ACAA1 ACAA2 ACACA ACAD11 ACAD8 ACAD9 ACADM ACADSB ACADVL
ACAP1 ACAP3 ACAT1 ACAT2 ACBD4 ACBD5 ACBD7 ACCS ACD ACER2 ACHE ACIN1 ACKR1 ACKR3 ACLY ACO2 ACOT11 ACOT13 ACOT2 ACOT4 ACOT7 ACOT8 ACOX1 ACOX3 ACOXL
ACOXL-AS1 ACP1 ACP2 ACP5 ACP6 ACSBG1 ACSF2 ACSF3 ACSL1 ACSL3 ACSL4 ACSL5 ACSL6 ACSS1 ACSS2 ACTA2 ACTA2-AS1 ACTB ACTE1P ACTG1 ACTG1P21 ACTG1P25 ACTMAP ACTN1 ACTN3
ACTN4 ACTR10 ACTR1B ACTR2 ACTR3C ACTR5 ACTR6 ACTR8 ACVR1 ACVR1B ACVR1C ACVR2B ACVR2B-AS1 ACVRL1 ACY1 ACY3 ACYP1 ACYP2 AD000671.3 ADA ADA2 ADAD2-AS1 ADAM10 ADAM11 ADAM15
ADAM17 ADAM18 ADAM19 ADAM22 ADAM33 ADAM6 ADAM8 ADAM9 ADAMTS1 ADAMTS13 ADAMTS14 ADAMTS15 ADAMTS6 ADAMTS7P1 ADAMTS7P4 ADAMTSL4 ADAMTSL5 ADAP1 ADAP2 ADARB1 ADARB2 ADAT1 ADAT2 ADAT3 ADCK1
ADCK2 ADCK5 ADCY3 ADCY4 ADCY6 ADCY6-DT ADCY7 ADCY9 ADD1 ADD2 ADD3 ADD3-AS1 ADGRA2 ADGRA3 ADGRB1 ADGRB2 ADGRD1 ADGRE1 ADGRE2 ADGRE3 ADGRE5 ADGRF3 ADGRG1 ADGRG5 ADGRL1
ADGRV1 ADHFE1 ADIG ADIPOQ ADIPOR2 ADIRF ADISSP ADK ADM ADM2 ADNP ADNP2 ADO ADORA1 ADORA2A ADPGK ADPRH ADPRHL1 ADPRS ADRB1 ADRB2 ADRM1 ADSL ADSS1 ADSS2
AEBP1 AEBP2 AF111169.2 AF127936.1 AF129075.2 AF129408.1 AF131216.4 AF213884.3 AFAP1 AFDN AFF1 AFF3 AFF4 AFF4-DT AFG1L AFG2A AFG2B AFG3L1P AFG3L2 AFMID AFTPH AGA AGAP1 AGAP1-IT1 AGAP2
AGAP3 AGBL2 AGBL5 AGBL5-AS1 AGFG1 AGFG2 AGL AGMAT AGO1 AGO2 AGO3 AGO4 AGPAT1 AGPAT2 AGPAT3 AGPAT5 AGPS AGPS-DT AGRN AGTPBP1 AHCTF1 AHCY AHCYL1 AHCYL2 AHDC1
AHI1 AHI1-DT AHNAK AHRR AHSA1 AICDA AIDA AIF1 AIFM2 AIFM3 AIG1 AIM2 AIMP2 AIPL1 AIRE AIRIM AJ003147.2 AJ011931.1 AJUBA AK2 AK3 AK4 AK6 AK7 AK9
AKAP10 AKAP13 AKAP17A AKAP19 AKAP2 AKAP5 AKAP6 AKAP7 AKAP8 AKAP8L AKAP9 AKIP1 AKIRIN1 AKIRIN2 AKNA AKR1A1 AKR1B1 AKR1B15 AKR1D1 AKR7A2 AKT1 AKT2 AKT3 AKTIP AL008635.1
AL008636.1 AL008718.2 AL008721.2 AL020994.1 AL020997.2 AL021578.1 AL021878.2 AL022313.2 AL022328.3 AL023803.2 AL023803.3 AL023806.1 AL031123.2 AL031186.1 AL031280.1 AL031432.3 AL031600.3 AL031665.2 AL031710.2 AL031733.2 AL033384.1 AL033528.2 AL034428.1 AL034548.1 AL035420.3
AL035427.1 AL035701.1 AL049597.2 AL049780.2 AL049796.1 AL049840.4 AL049840.5 AL078605.1 AL078612.1 AL080276.2 AL096677.2 AL096828.1 AL109945.1 AL109954.1 AL109976.1 AL117332.1 AL117379.1 AL118522.1 AL121580.1 AL121672.1 AL121672.3 AL121829.2 AL121845.4 AL121890.3 AL121929.1
AL121944.1 AL121985.1 AL122017.1 AL132712.1 AL132801.1 AL133240.1 AL133268.3 AL133304.2 AL133304.3 AL133343.1 AL133396.2 AL135818.1 AL135905.1 AL136131.3 AL136146.2 AL136181.1 AL136301.1 AL136307.1 AL136309.4 AL136360.2 AL136368.1 AL136980.1 AL136982.7 AL137009.1 AL137026.1
AL137060.3 AL137779.1 AL137802.2 AL137856.1 AL138762.1 AL138831.1 AL138831.2 AL138885.2 AL138895.1 AL138963.1 AL139022.2 AL139035.1 AL139099.4 AL139246.5 AL139286.2 AL139287.1 AL139288.1 AL139412.1 AL157392.3 AL157786.1 AL157813.1 AL157888.1 AL158071.4 AL158207.2 AL158211.3
AL158817.1 AL158835.2 AL160004.1 AL160291.1 AL160313.1 AL160408.2 AL160408.3 AL161729.2 AL161756.1 AL161772.1 AL161785.3 AL161937.1 AL162253.1 AL162258.2 AL162412.1 AL162741.1 AL163953.1 AL353708.1 AL353708.3 AL353801.3 AL354707.1 AL354726.1 AL354892.1 AL354919.2 AL355001.2
AL355075.4 AL355076.2 AL355472.2 AL355803.1 AL355994.3 AL356310.1 AL356441.1 AL356488.2 AL357314.1 AL357558.1 AL358115.1 AL358473.1 AL358781.1 AL358933.1 AL359182.1 AL359317.1 AL359397.1 AL359636.1 AL359649.1 AL359710.1 AL359711.2 AL359878.1 AL360012.1 AL360182.2 AL365295.1
AL365330.1 AL365436.2 AL390816.1 AL391069.3 AL391863.2 AL392046.1 AL392172.1 AL442067.1 AL442128.2 AL445248.1 AL445471.2 AL445490.1 AL445645.1 AL445685.1 AL445933.2 AL450263.1 AL450267.1 AL450344.3 AL450468.1 AL450468.2 AL450992.1 AL451042.1 AL451085.1 AL451137.2 AL512288.1
AL512408.1 AL512598.1 AL512604.3 AL512625.2 AL513314.1 AL513320.1 AL513327.3 AL513542.1 AL583722.3 AL589843.1 AL590133.1 AL590609.3 AL590714.1 AL590787.1 AL591030.1 AL591845.1 AL591848.3 AL592071.1 AL592166.1 AL596094.1 AL606468.1 AL627171.1 AL645608.1 AL645608.2 AL645608.5
AL645608.8 AL645939.4 AL645941.1 AL662844.4 AL663074.1 AL683887.1 AL691403.2 AL691432.2 AL691482.3 AL732292.2 AL844908.2 AL928654.2 ALAD ALAS1 ALCAM ALDH18A1 ALDH1A2 ALDH1B1 ALDH1L1-AS2 ALDH1L2 ALDH2 ALDH3A1 ALDH3A2 ALDH3B1 ALDH3B2
ALDH5A1 ALDH6A1 ALDH9A1 ALDOA ALDOC ALG1 ALG10 ALG10B ALG13 ALG1L10P ALG1L9P ALG2 ALG3 ALG5 ALG8 ALG9 ALK ALKBH2 ALKBH3-AS1 ALKBH4 ALKBH5 ALKBH6 ALKBH7 ALKBH8 ALLC
ALMS1 ALOX12B ALOX5 ALOX5AP ALOXE3 ALPK1 ALPK2-AS1 ALPL ALS2 ALS2CL ALYREF AMACR AMBRA1 AMD1 AMDHD1 AMDHD2 AMER1 AMFR AMH AMMECR1L AMN AMN1 AMPD2 AMPD3 AMZ2
AMZ2P1 ANAPC1 ANAPC10 ANAPC11 ANAPC15 ANAPC16 ANAPC2 ANAPC4 ANAPC7 ANGEL1 ANGEL2 ANGPTL2 ANGPTL4 ANGPTL6 ANK1 ANK2 ANK3 ANKAR ANKFN1 ANKFY1 ANKH ANKHD1 ANKHD1-DT ANKHD1-EIF4EBP3 ANKIB1
ANKLE1 ANKMY1 ANKMY2 ANKRD10 ANKRD11 ANKRD12 ANKRD13B ANKRD13C ANKRD13C-DT ANKRD13D ANKRD16 ANKRD17 ANKRD17-DT ANKRD19P ANKRD20A11P ANKRD20A5P ANKRD23 ANKRD24 ANKRD26 ANKRD26P3 ANKRD27 ANKRD28 ANKRD33B ANKRD33BP1 ANKRD34B
ANKRD36 ANKRD36B ANKRD36BP2 ANKRD36C ANKRD37 ANKRD39 ANKRD40 ANKRD44 ANKRD46 ANKRD50 ANKRD52 ANKRD53 ANKRD54 ANKRD55-AS1 ANKRD6 ANKRD63 ANKRD65 ANKRD7 ANKRD9 ANKS1B ANKS3 ANKS6 ANKZF1 ANLN ANO1
ANO10 ANO7 ANO8 ANO9 ANP32A ANP32AP1 ANP32B ANP32E ANPEP ANTKMT ANTXR2 ANXA11 ANXA2 ANXA2R ANXA2R-AS1 ANXA3 ANXA4 ANXA5 ANXA6 ANXA9 AOAH AOAH-IT1 AOPEP AOX2P AP000345.2
AP000347.2 AP000350.5 AP000355.1 AP000692.2 AP000721.2 AP000757.2 AP000769.2 AP000777.1 AP000781.1 AP000786.1 AP000821.1 AP000892.1 AP000894.4 AP000936.1 AP001046.1 AP001062.1 AP001062.2 AP001107.2 AP001107.3 AP001109.1 AP001160.3 AP001178.1 AP001180.2 AP001189.3 AP001189.4
AP001189.5 AP001267.1 AP001267.2 AP001267.4 AP001269.4 AP001412.1 AP001432.1 AP001437.1 AP001453.1 AP001453.2 AP001469.3 AP001476.2 AP001496.1 AP001619.1 AP001625.2 AP001972.4 AP002358.1 AP002478.2 AP002761.2 AP002770.1 AP002856.3 AP003031.1 AP003068.1 AP003068.3 AP003119.3
AP003174.1 AP003396.3 AP003419.2 AP003419.3 AP003472.2 AP003774.1 AP004609.3 AP005120.1 AP005131.2 AP005264.4 AP005329.3 AP005482.2 AP006287.2 AP006621.1 AP006621.4 AP006623.1 AP1B1 AP1G1 AP1G2 AP1M1 AP1S1 AP1S2 AP1S3 AP2A1 AP2A2
AP2B1 AP2M1 AP2S1 AP3B1 AP3B2 AP3D1 AP3M1 AP3M2 AP3S1 AP3S2 AP4B1 AP4E1 AP4M1 AP5B1 AP5M1 AP5Z1 APAF1 APBA1 APBA3 APBB1 APBB1IP APBB2 APBB3 APC APC2
APCDD1 APEH APEX1 API5 APLF APLP1 APLP2 APMAP APOBEC3A APOBEC3G APOBEC3H APOBEC4 APOBR APOL3 APOLD1 APOLTP APOOL APP APP-DT APPBP2 APPL1 APPL2 APRT APTR APTX
AQP11 AQP3 AQP4-AS1 AQP6 AQP7 AQR ARAF ARAP1 ARAP2 ARAP2-AS1 ARB2A ARC AREL1 ARF1 ARF3 ARF4 ARF5 ARFGAP1 ARFGAP2 ARFGAP3 ARFGEF1 ARFGEF1-DT ARFIP1 ARFRP1 ARGLU1
ARHGAP1 ARHGAP10 ARHGAP11A ARHGAP11B-DT ARHGAP12 ARHGAP15 ARHGAP17 ARHGAP18 ARHGAP19 ARHGAP19-SLIT1 ARHGAP20 ARHGAP21 ARHGAP22 ARHGAP23 ARHGAP24 ARHGAP25 ARHGAP26 ARHGAP27 ARHGAP30 ARHGAP31 ARHGAP31-AS1 ARHGAP32 ARHGAP33 ARHGAP4 ARHGAP42
ARHGAP44 ARHGAP44-AS1 ARHGAP45 ARHGAP5 ARHGAP6 ARHGAP9 ARHGDIA ARHGDIB ARHGEF1 ARHGEF11 ARHGEF16 ARHGEF17 ARHGEF18 ARHGEF19 ARHGEF2 ARHGEF2-AS2 ARHGEF25 ARHGEF28 ARHGEF3 ARHGEF37 ARHGEF39 ARHGEF6 ARHGEF7 ARHGEF9 ARID1A
ARID1B ARID2 ARID3A ARID3B ARID4A ARID5A ARID5B ARIH1 ARIH2 ARIH2OS ARK2N ARL11 ARL14EP ARL14EPL ARL16 ARL2BP ARL2BPP10 ARL4A ARL5A ARL5B ARL5C ARL6 ARL6IP1 ARL6IP4 ARL6IP5
ARL6IP6 ARL8A ARL8B ARLN ARMC10 ARMC12 ARMC2 ARMC5 ARMC6 ARMC7 ARMC9 ARMCX3 ARMCX4 ARMH1 ARMH3 ARMH4 ARNT ARNT2 ARNT2-DT ARPC1A ARPC1B ARPC2 ARPC4 ARPC4-TTLL3 ARPC5
ARPC5L ARPP19 ARPP21 ARRB1 ARRB2 ARRDC2 ARRDC3 ARRDC3-AS1 ARRDC4 ARSB ARSD ARSF ARSG ARSK ARTN ARV1 ARVCF ARX ASAH1 ASAP1 ASAP3 ASB1 ASB10 ASB16 ASB16-AS1
ASB18 ASB2 ASB6 ASB7 ASB8 ASCC1 ASCC2 ASCC3 ASF1B ASGR2 ASH1L ASH2L ASIC3 ASIP ASNS ASNSD1 ASPG ASPH ASPHD1 ASPHD2 ASPSCR1 ASS1 ASTE1 ASTILCS ASTL
ASTN2 ASXL1 ASXL2 ATAD1 ATAD3A ATAD3B ATAD5 ATAT1 ATE1 ATF2 ATF3 ATF5 ATF6 ATF6-DT ATF6B ATF7 ATF7-NPFF ATF7IP ATF7IP2 ATG10 ATG101 ATG12 ATG13 ATG16L1 ATG16L2
ATG3 ATG4A ATG4D ATG5 ATG7 ATG9A ATG9B ATIC ATL2 ATL3 ATM ATMIN ATN1 ATOH8 ATOSA ATOSB ATOX1 ATP10D ATP11A ATP11C ATP13A1 ATP13A2 ATP13A3 ATP13A4 ATP1A1-AS1
ATP1A3 ATP1B1 ATP1B3 ATP23 ATP2A1 ATP2A2 ATP2A3 ATP2B1-AS1 ATP2B4 ATP2C1 ATP4B ATP5F1A ATP5F1B ATP5F1D ATP5F1E ATP5MC1 ATP5MC2 ATP5ME ATP5MF ATP5MF-PTCD1 ATP5MG ATP5MJ ATP5MK ATP5PB ATP5PD
ATP5PO ATP6AP1 ATP6AP1-DT ATP6AP2 ATP6V0A1 ATP6V0A2 ATP6V0C ATP6V0D1 ATP6V0D1-DT ATP6V0E1 ATP6V0E2 ATP6V0E2-AS1 ATP6V1A ATP6V1B1-AS1 ATP6V1B2 ATP6V1C2 ATP6V1D ATP6V1E1 ATP6V1E2 ATP6V1F ATP6V1G1 ATP6V1G1P5 ATP6V1G2 ATP6V1G2-DDX39B ATP6V1G3
ATP7A ATP8A1 ATP8B1 ATP8B1-AS1 ATP8B2 ATP8B3 ATP8B4 ATP8B5P ATP9B ATPAF1 ATPAF2 ATPSCKMT ATR ATRAID ATXN1 ATXN1L ATXN2 ATXN2L ATXN7 ATXN7L1 ATXN7L2 ATXN7L3 ATXN7L3-AS1 ATXN7L3B AUH
AUNIP AUP1 AURKA AURKAIP1 AURKB AUTS2 AVL9 AVPI1 AVPR1B AVPR1B-DT AXDND1 AXIN2 AXL AZGP1P1 AZGP1P2 AZI2 AZIN1 AZIN2 B2M B3GALNT2 B3GALT4 B3GALT9 B3GAT1 B3GAT3 B3GNT2
B3GNT7 B3GNT8 B4GALNT1 B4GALNT2P1 B4GALT1 B4GALT1-AS1 B4GALT2 B4GALT3 B4GALT4 B4GALT5 B4GALT6 B9D1 BAALC BABAM1 BABAM2 BACC1 BACE1 BACH2 BAD BAG1 BAG6 BAHCC1 BAIAP2 BAIAP2L1 BAIAP3
BAMBI BANF1 BANK1 BANP BAP1 BARD1 BASP1 BATF BATF2 BATF3 BAX BAZ1A BAZ1A-AS1 BAZ1B BAZ2A BBC3 BBIP1 BBLN BBOF1 BBS1 BBS10 BBS12 BBS2 BBS4 BBS9
BBX BCAN-AS2 BCAP29 BCAP31 BCAR1 BCAR3 BCAS3 BCAS4 BCAT1 BCAT2 BCCIP BCDIN3D BCDIN3D-AS1 BCKDHA BCKDHB BCKDK BCL10 BCL11A BCL2 BCL2A1 BCL2L1 BCL2L11 BCL2L12 BCL2L13 BCL3
BCL6 BCL6B BCL7B BCL9 BCL9L BCLAF1 BCOR BCORL1 BCR BCRP3 BCS1L BCYRN1 BDH1 BDKRB2 BDNF BDP1 BECN1 BEGAIN BEND3 BEND6 BEST1 BET1L BFAR BFSP2 BFSP2-AS1
BGLAP BHLHE22 BHLHE22-AS1 BHLHE40 BHLHE40-AS1 BICD1 BICD2 BICDL1 BICDL2 BICRA BICRAL BIK BIN1 BIN2 BIN3 BIRC2 BIRC3 BIRC5 BIRC6 BIRC7 BISPR BIVM BKGD BLACAT1 BLCAP
BLM BLMH BLNK BLOC1S1 BLOC1S2 BLOC1S4 BLOC1S5 BLOC1S5-TXNDC5 BLOC1S6 BLTP1 BLTP3A BLTP3B BLTP3B-DT BLVRA BLVRB BMERB1 BMF BMI1 BMP1 BMP2K BMP2K-DT BMP6 BMP7 BMP8A BMP8B
BMPR1A BMPR2 BMS1 BMS1P4 BMS1P4-AGAP5 BNIP1 BNIP2 BNIP3 BNIP3L BNIP3P39 BNIP3P8 BOC BOD1 BOD1L1 BOLA1 BOLA3 BOLA3-DT BOP1 BORA BORCS5 BORCS8 BPGM BPHL BPIFB9P BPIFC
BPNT1 BPNT2 BPTF BRAT1 BRCA2 BRCC3 BRD1 BRD10 BRD2 BRD3 BRD3OS BRD4 BRD7 BRF1 BRF2 BRI3 BRI3BP BRINP3 BRINP3-DT BRK1 BRME1 BRMS1L BROX BRPF1 BRPF3
BRSK1 BRSK2 BRWD1 BRWD3 BSCL2 BSDC1 BSG BSN BSN-DT BST2 BTBD1 BTBD10 BTBD19 BTBD2 BTBD3 BTBD6 BTBD7 BTD BTF3 BTF3L4 BTG2 BTG2-DT BTK BTLA BTN2A1
BTN2A2 BTN2A3P BTNL12P BTNL3 BTNL8 BTNL9 BTRC BUB1 BUB3 BUD13 BUD13-DT BUD23 BUD31 BX284668.6 BX470209.2 BX539320.1 BYSL BZW1 BZW1-AS1 BZW2 C10orf143 C10orf55 C10orf88 C10orf88B C10orf95-AS1
C11orf21 C11orf24 C11orf58 C11orf65 C11orf68 C11orf71 C11orf86 C11orf97 C11orf98 C11orf98P3 C12orf42 C12orf43 C12orf57 C12orf60 C12orf75 C12orf75-AS1 C12orf76 C14orf132 C14orf180 C14orf93 C15orf40 C15orf61 C15orf62 C16orf46 C16orf54
C16orf86 C16orf95 C16orf95-DT C17orf100 C17orf107 C17orf114 C17orf58 C17orf75 C18orf32 C18orf54 C19orf38 C19orf44 C19orf47 C19orf48P C19orf53 C1D C1GALT1 C1orf122 C1orf159 C1orf174 C1orf35 C1orf50 C1orf53 C1orf54 C1orf56
C1orf74 C1QA C1QBP C1QL4 C1QTNF1 C1QTNF1-AS1 C1QTNF5 C1QTNF6 C1QTNF8 C1RL C1RL-AS1 C1S C2 C20orf141 C20orf203 C20orf204 C20orf96 C21orf91 C22orf23 C22orf39 C22orf46P C2CD2 C2CD3 C2CD4A C2CD5
C2orf15 C2orf42 C2orf48 C2orf68 C2orf72 C2orf76 C2orf92 C3 C3orf18 C3orf62 C3orf80 C3orf86P C4orf33 C4orf36 C4orf46 C5AR1 C5orf15 C5orf22 C5orf24 C5orf34 C5orf52 C5orf63 C6orf120 C6orf136 C6orf141
C6orf52 C6orf62 C6orf89 C7orf25 C7orf57 C8G C8orf33 C8orf58 C8orf74 C8orf76 C9orf72 C9orf78 C9orf85 CA11 CA13 CA2 CA5B CA5BP1 CA9 CAAP1 CAB39 CAB39L CABIN1 CABLES1 CABLES2
CABP1 CABP1-DT CABP4 CABYRP1 CACFD1 CACHD1 CACNA1A CACNA1D CACNA1E CACNA1G CACNA1G-AS1 CACNA1H CACNA2D1 CACNA2D3 CACNA2D3-AS1 CACNA2D4 CACNB1 CACNB2 CACNB3 CACTIN CACTIN-AS1 CACUL1 CACYBP CACYBPP3 CAD
CADM1 CAGE1 CALCB CALCOCO1 CALCOCO2 CALD1 CALHM1 CALHM2 CALHM6 CALM1 CALM2 CALM3 CALML4 CALR CALR3 CALY CAMK1D CAMK1G CAMK2D CAMK2G CAMK4 CAMKK2 CAMKMT CAMKV CAMLG
CAMP CAMSAP1 CAMTA1 CAMTA2 CAND1 CANT1 CANX CAP1 CAP1P2 CAPG CAPN1 CAPN1-AS1 CAPN10 CAPN12 CAPN14 CAPN15 CAPN2 CAPN5 CAPN7 CAPN8 CAPNS1 CAPRIN1 CAPRIN2 CAPS2 CARD10
CARD19 CARD8 CARD9 CARF CARHSP1 CARHSP1-DT CARM1 CARMIL1 CARMIL2 CARMIL3 CARNMT1 CARS1 CARS2 CASC11 CASC3 CASD1 CASK CASKIN2 CASP2 CASP3 CASP5 CASP6 CASP7 CASP8 CASP8AP2
CASP9 CASR CAST CASTOR1 CASTOR3P CASZ1 CAT CATIP CATIP-AS1 CATSPER2P1 CATSPERD CATSPERE CATSPERG CATSPERH CATSPERQ CAV2 CAV2-DT CAVIN3 CBARP CBFA2T3 CBFB CBL CBLB CBLIF CBLL1
CBLL1-AS1 CBLN3 CBR1 CBR3 CBR3-AS1 CBX1 CBX2 CBX3 CBX5 CBX6 CBX7 CBX8 CBY1 CC2D1A CC2D1B CC2D2B CCAR1 CCAR2 CCDC102A CCDC102B CCDC106 CCDC107 CCDC110 CCDC112 CCDC117
CCDC12 CCDC121 CCDC122 CCDC125 CCDC127 CCDC134 CCDC137 CCDC137P1 CCDC138 CCDC142 CCDC144A CCDC144CP CCDC146 CCDC148 CCDC150 CCDC154 CCDC157 CCDC159 CCDC162P CCDC169 CCDC169-SOHLH2 CCDC171 CCDC175 CCDC18 CCDC180
CCDC183 CCDC184 CCDC186 CCDC187 CCDC188 CCDC194 CCDC197 CCDC24 CCDC25 CCDC28B CCDC3 CCDC30 CCDC32 CCDC33 CCDC34 CCDC38 CCDC40 CCDC43 CCDC47 CCDC51 CCDC57 CCDC59 CCDC6 CCDC61 CCDC62
CCDC66 CCDC69 CCDC7 CCDC71L CCDC74A CCDC77 CCDC78 CCDC82 CCDC85C CCDC86 CCDC87 CCDC88A CCDC88B CCDC88C CCDC88C-DT CCDC9 CCDC90B CCDC91 CCDC92 CCDC92B CCDC93 CCDC97 CCDC9B CCER2 CCHCR1
CCL11 CCL15 CCL17 CCL22 CCL25 CCL28 CCL3 CCL3-AS1 CCL3L3 CCL4 CCL4L2 CCL5 CCM2 CCN1 CCN5 CCNA2 CCNB1 CCNB3 CCNC CCND1 CCND2 CCND3 CCNDBP1 CCNE1 CCNE2
CCNG2 CCNI CCNI2 CCNJ CCNJL CCNK CCNL1 CCNL2 CCNO CCNO-DT CCNQ CCNT2 CCNYL1 CCNYL7 CCP110 CCPG1 CCR1 CCR12P CCR2 CCR3 CCR4 CCR5 CCR5AS CCR6 CCR7
CCRL2 CCS CCSAP CCSER1 CCT2 CCT3 CCT4 CCT5 CCT6A CCT6B CCT6P1 CCT6P3 CCT7 CCT8 CCZ1P1 CD101 CD101-AS1 CD151 CD163L1 CD164 CD19 CD200 CD22 CD24 CD244
CD247 CD248 CD27 CD27-AS1 CD274 CD276 CD28 CD2AP CD2BP2 CD300A CD300C CD300LB CD300LD CD302 CD320 CD34 CD37 CD38 CD3D CD3G CD4 CD40 CD47 CD48 CD5
CD52 CD53 CD55 CD58 CD59 CD6 CD63 CD68 CD69 CD70 CD72 CD74 CD79A CD79B CD80 CD81 CD81-AS1 CD82 CD83 CD84 CD86 CD8A CD9 CD99 CD99L2
CD99P1 CDC123 CDC14A CDC14B CDC16 CDC20 CDC20-DT CDC20B CDC25A CDC25B CDC25C CDC26 CDC27 CDC34 CDC37 CDC37L1-DT CDC40 CDC42 CDC42BPB CDC42EP2 CDC42EP3 CDC42SE1 CDC42SE2 CDC45 CDC50A
CDC6 CDC7 CDC73 CDCA2 CDCA3 CDCA3P1 CDCA5 CDCA7 CDCA7L CDCA8 CDH1 CDH11 CDH17 CDH23 CDH24 CDH26 CDH3 CDHR1 CDHR2 CDHR5 CDIN1 CDIP1 CDIPT CDIPTOSP CDK10
CDK13 CDK14 CDK16 CDK17 CDK18 CDK2 CDK2AP1 CDK2AP2 CDK4 CDK5R1 CDK5R2 CDK5RAP1 CDK5RAP3 CDK6 CDK6-AS1 CDK7 CDK8 CDK9 CDKAL1 CDKL1 CDKL2 CDKL3 CDKL5 CDKN1A CDKN1B
CDKN2A CDKN2AIP CDKN2B-AS1 CDKN2C CDKN2D CDKN3 CDNF CDON CDPF1 CDR2 CDR2-DT CDRT15P3 CDS2 CDV3 CDYL CDYL-AS1 CDYL2 CEACAM1 CEACAM19 CEACAM7 CEBPA CEBPA-DT CEBPE CEBPG CEBPZ
CECR2 CECR3 CELA2A CELA2B CELF1 CELF2 CELF5 CELF6 CELSR1 CELSR2 CELSR3 CEMIP CENATAC CENPA CENPBD1P CENPF CENPM CENPN CENPP CENPQ CENPS CENPS-CORT CENPT CENPU CENPV
CEP104 CEP112 CEP120 CEP126 CEP128 CEP131 CEP135 CEP152 CEP164 CEP164P1 CEP170 CEP170B CEP19 CEP20 CEP250 CEP295 CEP350 CEP43 CEP55 CEP57 CEP57L1 CEP68 CEP70 CEP72 CEP76
CEP83 CEP83-DT CEP85 CEP85L CEPT1 CERCAM CERKL CERS2 CERS4 CERS5 CERS6 CERT1 CES2 CES4A CES5A CETN3 CETN3-AS1 CETP CFAP119 CFAP126 CFAP144 CFAP157 CFAP184 CFAP184-OT1 CFAP20
CFAP206 CFAP20DC CFAP210 CFAP251 CFAP263 CFAP276 CFAP300 CFAP410 CFAP45 CFAP52 CFAP53 CFAP54 CFAP57 CFAP58 CFAP58-DT CFAP61 CFAP69P1 CFAP73 CFAP74 CFAP77 CFAP92 CFAP96 CFAP97 CFAP97D2 CFAP99
CFB CFDP1 CFL1 CFL1P1 CFL2 CFLAR CFLAR-AS1 CFP CGAS CGB1 CGB2 CGGBP1 CGN CGNL1 CGRRF1 CHAC1 CHAF1A CHAF1B CHAMP1 CHCHD1 CHCHD10 CHCHD2 CHCHD3 CHCHD4 CHCT1
CHD1 CHD1L CHD2 CHD3 CHD4 CHD5 CHD6 CHD7 CHD8 CHD9 CHD9NB CHEK1 CHEK2 CHERP CHFR CHI3L1 CHI3L2 CHIC2 CHID1 CHILL1 CHIT1 CHKA CHKB CHKB-CPT1B CHKB-DT
CHL1 CHLSN CHMP1A CHMP1B CHMP2A CHMP2B CHMP3 CHMP4C CHMP5 CHMP6 CHMP7 CHORDC1 CHP1 CHPF CHPF2 CHPT1 CHRAC1 CHRNA1 CHRNA4 CHRNA6 CHRNA7 CHRNB1 CHRNE CHROMR CHST11
CHST15 CHST2 CHST3 CHST6 CHST7 CHSY1 CHTF18 CHURC1 CHURC1-FNTB CIAO1 CIAO2A CIAO2B CIAO3 CIAPIN1 CIB1 CIB3 CIBAR1 CIBAR1-DT CIBAR2 CIC CIDEB CIDEC CIDECP1 CIITA CILK1
CIMAP1B CIMAP3 CIMIP2B CIMIP2C CIMIP5 CINP CIP2A CIPC CIRBP CIRBP-AS1 CIROZ CIRSR CISD1 CISD3 CISH CISTR CIT CITED2 CIZ1 CKAP2 CKAP2-DT CKAP4 CKAP5 CKB CKLF
CKLF-CMTM1 CKM CKMT2-AS1 CKS1B CKS2 CLASP1 CLASP2 CLASRP CLBA1 CLCA2 CLCF1 CLCN2 CLCN3 CLCN6 CLCN7 CLDN1 CLDN12 CLDN14 CLDN14-AS1 CLDN15 CLDN16 CLDN23 CLDN6 CLDN7 CLDN9
CLDND1 CLDND2 CLEC11A CLEC12A CLEC16A CLEC17A CLEC2D CLEC4A CLEC4D CLHC1 CLIC1 CLIC3 CLIC4 CLIC5 CLIC6 CLIP1 CLIP3 CLIP4 CLK1 CLK2 CLK3 CLK4 CLMB CLMN CLN3
CLN5 CLN6 CLN8 CLN8-AS1 CLNK CLNS1A CLOCK CLPSL2 CLPTM1 CLPTM1L CLPX CLSPN CLSTN1 CLSTN3 CLTA CLTB CLTC CLTCL1 CLU CLUH CLUHP3 CLUL1 CLYBL CMA1 CMAHP
CMAS CMC2 CMC4 CMIP CMKLR1 CMKLR2 CMPK1 CMPK2 CMTM3 CMTM5 CMTM7 CMTM8 CMTR2 CNBD2 CNDP2 CNEP1R1 CNGA1 CNGA4 CNGB1 CNIH1 CNIH2 CNIH4 CNKSR2 CNN2 CNNM2
CNNM3 CNNM4 CNOT1 CNOT10 CNOT12 CNOT2 CNOT6 CNOT6L CNOT8 CNP CNPPD1 CNPY1 CNPY4 CNR1 CNR2 CNST CNTD1 CNTFR CNTN2 CNTN4 CNTNAP4 CNTRL CNTROB COA1 COA3
COA4 COA5 COA6 COA6-AS1 COA7 COA8 COASY COCH COG2 COG3 COG4 COG5 COG6 COG8 COIL COL11A2 COL13A1 COL16A1 COL18A1 COL19A1 COL1A1 COL20A1 COL27A1 COL4A1 COL4A2
COL4A3 COL4A4 COL5A1 COL6A4P1 COL7A1 COL9A2 COL9A3 COLCA1 COLEC11 COLGALT1 COLQ COMMD1 COMMD10 COMMD2 COMMD3 COMMD4 COMMD5 COMMD6 COMMD7 COMMD8 COMMD9 COMT COMTD1 COP1 COPA
COPB1 COPB2-DT COPE COPG1 COPS2 COPS3 COPS4 COPS5 COPS5P2 COPS6 COPS7A COPS7B COPS8 COPS8-DT COPZ2 COQ10A COQ2 COQ5 COQ6 COQ7 COQ7-DT COQ8A COQ8B COQ9 CORIN
CORO1A CORO1B CORO1C CORO2B CORO7 COTL1 COX11 COX14 COX15 COX16 COX17 COX18 COX19 COX4I1 COX4I2 COX5A COX5B COX6A1 COX6C COX7A2L COX7B COX7C COX7CP3 COX8A COXFA4
COXFA4L2 CPA4 CPA5 CPAMD8 CPAP CPB2-AS1 CPD CPEB1 CPEB1-AS1 CPEB2 CPEB2-DT CPEB4 CPED1 CPLANE1 CPLANE2 CPLX1 CPLX3 CPM CPNE1 CPNE2 CPNE3 CPNE5 CPNE6 CPNE7 CPNE8
